Organism: Homo sapiens
Source: Harmonizome dataset GO Biological Process Annotations
Set type: biological process
Association: gene-biological process associations from curated gene annotations
Measurement: association by literature curation

Genes (72):
- B2M (beta-2-microglobulin)
- CALR (calreticulin)
- CD207 (CD207 molecule)
- CD36 (CD36 molecule (CD36 blood group))
- CYBA (cytochrome b-245 alpha chain)
- CYBB (cytochrome b-245 beta chain)
- FCGR1A (Fc gamma receptor Ia)
- FCGR1BP (Fc gamma receptor Ib, pseudogene)
- HLA-E (major histocompatibility complex, class I, E)
- HLA-F (major histocompatibility complex, class I, F)
- HLA-G (major histocompatibility complex, class I, G)
- ITGAV (integrin subunit alpha V)
- ITGB5 (integrin subunit beta 5)
- NCF1 (neutrophil cytosolic factor 1)
- NCF2 (neutrophil cytosolic factor 2)
- NCF4 (neutrophil cytosolic factor 4)
- PDIA3 (protein disulfide isomerase family A member 3)
- PSMA1 (proteasome 20S subunit alpha 1)
- PSMA2 (proteasome 20S subunit alpha 2)
- PSMA3 (proteasome 20S subunit alpha 3)
- PSMA4 (proteasome 20S subunit alpha 4)
- PSMA5 (proteasome 20S subunit alpha 5)
- PSMA6 (proteasome 20S subunit alpha 6)
- PSMA7 (proteasome 20S subunit alpha 7)
- PSMA8 (proteasome 20S subunit alpha 8)
- PSMB1 (proteasome 20S subunit beta 1)
- PSMB10 (proteasome 20S subunit beta 10)
- PSMB11 (proteasome subunit beta 11)
- PSMB2 (proteasome 20S subunit beta 2)
- PSMB3 (proteasome 20S subunit beta 3)
- PSMB4 (proteasome 20S subunit beta 4)
- PSMB5 (proteasome 20S subunit beta 5)
- PSMB6 (proteasome 20S subunit beta 6)
- PSMB7 (proteasome 20S subunit beta 7)
- PSMB8 (proteasome 20S subunit beta 8)
- PSMB9 (proteasome 20S subunit beta 9)
- PSMC1 (proteasome 26S subunit, ATPase 1)
- PSMC2 (proteasome 26S subunit, ATPase 2)
- PSMC3 (proteasome 26S subunit, ATPase 3)
- PSMC4 (proteasome 26S subunit, ATPase 4)
- PSMC5 (proteasome 26S subunit, ATPase 5)
- PSMC6 (proteasome 26S subunit, ATPase 6)
- PSMD1 (proteasome 26S subunit, non-ATPase 1)
- PSMD10 (proteasome 26S subunit, non-ATPase 10)
- PSMD11 (proteasome 26S subunit, non-ATPase 11)
- PSMD12 (proteasome 26S subunit, non-ATPase 12)
- PSMD13 (proteasome 26S subunit, non-ATPase 13)
- PSMD14 (proteasome 26S subunit, non-ATPase 14)
- PSMD2 (proteasome 26S subunit ubiquitin receptor, non-ATPase 2)
- PSMD3 (proteasome 26S subunit, non-ATPase 3)
- PSMD4 (proteasome 26S subunit ubiquitin receptor, non-ATPase 4)
- PSMD5 (proteasome 26S subunit, non-ATPase 5)
- PSMD6 (proteasome 26S subunit, non-ATPase 6)
- PSMD7 (proteasome 26S subunit, non-ATPase 7)
- PSMD8 (proteasome 26S subunit, non-ATPase 8)
- PSMD9 (proteasome 26S subunit, non-ATPase 9)
- PSME1 (proteasome activator subunit 1)
- PSME2 (proteasome activator subunit 2)
- PSME3 (proteasome activator subunit 3)
- PSME4 (proteasome activator subunit 4)
- PSMF1 (proteasome inhibitor subunit 1)
- RPS27A (ribosomal protein S27a)
- SEC61A1 (SEC61 translocon subunit alpha 1)
- SEC61A2 (SEC61 translocon subunit alpha 2)
- SEC61B (SEC61 translocon subunit beta)
- SEC61G (SEC61 translocon subunit gamma)
- TAP1 (transporter 1, ATP binding cassette subfamily B member)
- TAP2 (transporter 2, ATP binding cassette subfamily B member)
- TAPBP (TAP binding protein)
- UBA52 (ubiquitin A-52 residue ribosomal protein fusion product 1)
- UBB (ubiquitin B)
- UBC (ubiquitin C)

Gene set: antigen processing and presentation of exogenous peptide antigen via mhc class i, tap-dependent
The process in which an antigen-presenting cell expresses a peptide antigen of exogenous origin on its cell surface in association with an MHC class I protein complex following intracellular transport via a TAP (transporter associated with antigen processing) pathway. The peptide is typically a fragment of a larger exogenous protein which has been degraded within the cell and is dependent on TAP transport from the cytosol to ER for association with the MHC class I molecule. Class I here refers to classical class I molecules. (Gene Ontology, GO_0002479)
Link: http://amigo.geneontology.org/amigo/term/GO:0002479
